# opsin transport

Organism: Danio rerio
Source: ZFIN single-gene phenotypes, by affected structure or process
Aspect: biological process

The directed movement of an opsin (a G protein-coupled receptor of photoreceptor cells) into, out of or within a cell, or between cells, or within a multicellular organism by means of some agent such as a transporter or pore.

Genes whose perturbation gives this phenotype (6):
- b9d2 (B9 domain containing 2): (disrupted) WT + MO2-b9d2 ZDB-PUB-120323-3
- ift122 (intraflagellar transport 122 homolog (Chlamydomonas)): (disrupted) ift122<jj263/jj263> ZDB-PUB-160930-6
- invs (inversin): (disrupted) WT + MO2-invs ZDB-PUB-120323-3
- iqcb1 (IQ motif containing B1): (disrupted) WT + MO3-iqcb1 ZDB-PUB-120323-3
- myo7aa (myosin VIIAa): (decreased process quality) myo7aa<ty220/ty220> ZDB-PUB-140513-219; (decreased process quality) myo7aa<ty220/ty220>; a125Tg ZDB-PUB-140513-219
- sec13 (SEC13 homolog, nuclear pore and COPII coat complex component): (disrupted) WT + MO2-sec13 ZDB-PUB-130408-14

Identifier: GO:0036372
Parent terms: is a protein transport
